Transcription factor: ftz (fushi tarazu)
Organism: Drosophila melanogaster
Source: TFLink, small-scale evidence

Targets (6):
- Ubx (Ultrabithorax): DNase I footprinting,inferred by curator [ORegAnno,REDfly]; PMID 1356761, 26578589, 20965965, 8404855, 8601485
- Antp (Antennapedia): DNase I footprinting,inferred by curator [ORegAnno,REDfly]; PMID 20965965, 26578589, 1982071
- en (engrailed): DNase I footprinting,inferred by curator [ORegAnno,REDfly]; PMID 20965965, 9043065, 26578589, 3046753
- tsh (teashirt): DNase I footprinting,inferred by curator [ORegAnno,REDfly]; PMID 20965965, 9431813, 26578589
- gsb (gooseberry): DNase I footprinting,inferred by curator [ORegAnno,REDfly]; PMID 10885752, 26578589, 20965965
- ftz (fushi tarazu): DNase I footprinting,electrophoretic mobility shift assay,inferred by curator [ORegAnno,REDfly]; PMID 1640455, 26578589, 1976571, 20965965, 11520662
